Organism: Xenopus tropicalis
Source: Alliance of Genome Resources disease annotations
Evidence codes: IEA electronic annotation

Associated genes (1):
- snf8 (SNF8, ESCRT-II complex subunit): implicated via orthology, IEA based on SNF8 (Hsa)

Disease: developmental and epileptic encephalopathy 115
A developmental and epileptic encephalopathy that is characterized by severe developmental delay and epileptic encephalopathy, massive reduction of white matter, hypo-/aplasia of the corpus callosum, neurodevelopmental arrest, and early death and that has material basis in homozygous or compound heterozygous mutation in the SNF8 gene on chromosome 17q21.
Identifier: DOID:0051087
Synonyms: DEE115
Parent terms: is a autosomal recessive disease; is a developmental and epileptic encephalopathy
